Compound: AG 538
Species: Homo sapiens
Database: Probes & Drugs

Targets (35):
- EGFR (epidermal growth factor receptor): biochemical pActivity 5.3; cellular pActivity 6.4
- BLM (BLM RecQ like helicase): biochemical pActivity 5.05
- MEN1 (menin 1): biochemical pActivity 4.65
- TDP1 (tyrosyl-DNA phosphodiesterase 1): biochemical pActivity 6.65
- L3MBTL1 (L3MBTL histone methyl-lysine binding protein 1): biochemical pActivity 6.3
- ALDH1A1 (aldehyde dehydrogenase 1 family member A1): biochemical pActivity 5.0
- ALPL (alkaline phosphatase, biomineralization associated): biochemical pActivity 5.02
- IGF1R (insulin like growth factor 1 receptor): biochemical pActivity 7.21
- FTL (ferritin light chain): biochemical pActivity 4.45
- ERBB2 (erb-b2 receptor tyrosine kinase 2): biochemical pActivity 4.76
- CYP3A4 (cytochrome P450 family 3 subfamily A member 4): biochemical pActivity 4.8
- ALOX12 (arachidonate 12-lipoxygenase, 12S type): biochemical pActivity 4.85
- CYP1A2 (cytochrome P450 family 1 subfamily A member 2): biochemical pActivity 4.5
- MAPT (microtubule associated protein tau): biochemical pActivity 4.8
- HIF1A (hypoxia inducible factor 1 subunit alpha): biochemical pActivity 5.1
- AMPC: biochemical pActivity 5.1
- PMP22 (peripheral myelin protein 22): biochemical pActivity 4.22
- USP2 (ubiquitin specific peptidase 2): biochemical pActivity 5.93
- RECQL (RecQ like helicase): biochemical pActivity 6.18
- IMPA1 (inositol monophosphatase 1): biochemical pActivity 4.5
- LMNA (lamin A/C): biochemical pActivity 4.8
- KMT2A (lysine methyltransferase 2A): biochemical pActivity 4.65
- MAPK1 (mitogen-activated protein kinase 1): biochemical pActivity 4.8
- APEX1 (apurinic/apyrimidinic endodeoxyribonuclease 1): biochemical pActivity 6.55
- HSD17B10 (hydroxysteroid 17-beta dehydrogenase 10): biochemical pActivity 5.8
- HPGD (15-hydroxyprostaglandin dehydrogenase): biochemical pActivity 5.1
- KDM4E (lysine demethylase 4E): biochemical pActivity 5.6
- THPO (thrombopoietin): biochemical pActivity 4.5
- ALPG (alkaline phosphatase, germ cell): biochemical pActivity 5.17
- CHRM1 (cholinergic receptor muscarinic 1): biochemical pActivity 5.3
- TP53 (tumor protein p53): biochemical pActivity 4.5
- POLB (DNA polymerase beta): biochemical pActivity 7.2
- ALOX15 (arachidonate 15-lipoxygenase): biochemical pActivity 5.4
- SMN1 (survival of motor neuron 1, telomeric): biochemical pActivity 4.9
- IAP: biochemical pActivity 5.36
